Organism: Caenorhabditis elegans
Source: WormBase anatomy annotations

Genes expressed here (1):
- ztf-6 (Zinc finger protein ztf-6): WBPaper00053268

Structure: V5R.pa
post-embryonic cell of pedigree V5R.pa
Identifier: WBbt:0007464
Parent terms: is a post-embryonic cell
